Gene list: PMC5189935-pmed.1002201.s013.xlsx-HR-HER2- Amplification-21Q22 13 ERBB2
Species: Homo sapiens
Database: Enrichr library Rummagene kinases
Study: PMC5189935
Set type: gene sets mined from supplementary tables of open-access papers
Resource: https://rummagene.com/

Genes (13):
KCNJ15, PIGP, DYRK1A, KCNJ6, SIM2, CLDN14, VPS26C, ETS2, RIPPLY3, HLCS, ERG, TTC3, CHAF1B
